Organism: Homo sapiens
Source: Harmonizome dataset Reactome Pathways 2024
Set type: pathway
Association: protein-pathway associations from curated pathways
Measurement: association by literature curation

Genes (197):
MIB2, PSMB1, DLL1, HEYL, PSMC1, CDK8, PSMD8, H2BC15, NOTCH2, ACTA2, TP53, NEURL1, EGFR, MFNG, H2BC12L, GZMB, UBC, JAG2, NCOR1, DLK1, H2BC14, ELF3, SIRT6, H2BC4, HES5,
TMED2, ADAM10, RPS27A, HDAC4, H2AC4, DNER, KAT2A, HDAC9, MOV10, PSMD3, PSMA4, WWP2, PSMA1, FBXW7, H2AX, ATP2A2, TLE2, PSMC6, YBX1, KAT2B, RAB6A, PSMB4, NOTCH2NLA, HDAC10, DTX2,
EGF, HDAC7, H2AC6, WWC1, CUL1, NCOR2, HEY2, HIF1A, EP300, ATP2A1, CREB1, DLL4, IKZF1, PSMD11, TACC3, H2AC20, PTCRA, TLE1, H2AZ2, MYC, NBEA, B4GALT1, H2AC14, FURIN, NOTCH3,
TBL1X, TFDP2, PSMA5, JUN, H2BC5, ARRB2, MAMLD1, E2F3, CNTN1, PLXND1, HDAC8, PSEN1, H2BC12, HES1, PSMD2, H2AJ, NOTCH4, AGO4, PSMD1, PSMC3, FABP7, ST3GAL6, NCSTN, ARRB1, H2AC7,
TLE3, H2AC18, YWHAZ, CREBBP, NOTCH2NLC, RBX1, PRKCI, NOTCH1, HDAC6, PSMD14, H2BC21, DTX1, PBX1, HDAC3, HDAC2, APH1A, POFUT1, LFNG, PSMB3, H3C15, H4C1, DLGAP5, TBL1XR1, MAML3, UBB,
POGLUT1, UBA52, SKP1, PSEN2, JAG1, H2BC26, HDAC1, H2BC9, TFDP1, PSMA3, MDK, H2BC1, MIB1, RFNG, PSMD7, CCND1, PSMD13, ST3GAL3, PSMA2, NUMB, AKT1, PSMB2, HEY1, TNRC6B, APH1B,
NEURL1B, SEL1L, RBPJ, PSMC5, TNRC6A, H2AB1, ATP2A3, PSMB6, TNRC6C, H3C8, PSMD6, FCER2, AGO1, H2BC11, HDAC11, ITCH, FLT4, TLE4, PSMA6, E2F1, STAT1, MAML1, PSMD12, MAML2, SMAD3,
NOTCH2NLB, PSMC4, HDAC5, ST3GAL4, PSMC2, AGO3, H2BC3, H3-3A, PSMB5, SNW1, RUNX1, AGO2, CCNC, PSMA7, SEM1, PSMB7, DTX4, ADRM1, H2BC13, H2BC17, PSENEN, ADAM17

Gene set: Signaling by NOTCH
Link: https://reactome.org/PathwayBrowser/#/R-HSA-157118
